Organism: Homo sapiens
Source: Probes & Drugs

Targets (17):
- AMPC: biochemical pActivity 5.55
- CYP1A2 (cytochrome P450 family 1 subfamily A member 2): biochemical pActivity 4.8
- CYP2C19 (cytochrome P450 family 2 subfamily C member 19): biochemical pActivity 4.8
- CYP2C9 (cytochrome P450 family 2 subfamily C member 9): biochemical pActivity 4.9
- CYP2D6 (cytochrome P450 family 2 subfamily D member 6 (gene/pseudogene)): biochemical pActivity 5.1
- CYP3A4 (cytochrome P450 family 3 subfamily A member 4): biochemical pActivity 5.2
- DRD1 (dopamine receptor D1): biochemical pActivity 5.77
- DRD2 (dopamine receptor D2): inhibitor; biochemical pActivity 6.64; cellular pActivity 7.28
- DRD3 (dopamine receptor D3): inhibitor; biochemical pActivity 7.08; cellular pActivity 7.28
- DRD4 (dopamine receptor D4): biochemical pActivity 8.18
- HTR1A (5-hydroxytryptamine receptor 1A): biochemical pActivity 8.1
- HTR2A (5-hydroxytryptamine receptor 2A): biochemical pActivity 7.27
- HTR2C (5-hydroxytryptamine receptor 2C): biochemical pActivity 5.84
- HTR7 (5-hydroxytryptamine receptor 7): biochemical pActivity 6.93
- LMNA (lamin A/C): biochemical pActivity 5.8
- SIGMAR1 (sigma receptor chaperone 1): biochemical pActivity 6.47; cellular pActivity 6.39
- TMEM97 (transmembrane protein 97): cellular pActivity 7.29

Compound: AZAPERONE
